PMC4636226-pone.0141171.s004.xls-Genes Down mRNA-Unnamed 25
Homo sapiens, Enrichr library Rummagene signatures

Study: PMC4636226
Set type: gene sets mined from supplementary tables of open-access papers
Resource: https://rummagene.com/

Labelled down (82):
PRTN3 NR4A2 CST3 ACTN1 FCER1G TSPAN18 CTSG LYN CD68 HLA-DRA IRS2 FCN2 MAML2 HLA-DRB3 KCNQ1 CD300A FGL2 HLA-DQB1 HLA-DQB2 HLA-DRB1 KRT1 CFP PRKCA CFD WHAMM
TAMALIN AK5 BCL3 FCGR3A SLC2A3 SPI1 MPO RSRC2 CUX1 NR1D2 DHRS3 PDE4D SESN3 SLC2A14 MS4A7 RIN3 DEFA5 PER1 SLC40A1 CREBBP GLUL IL6ST SERPINA1 PHF3 FHL1
FCER1A ELANE RNF130 S100A9 CX3CR1 BACH1 CCR4 S100A8 RPS26P11 CDKN1C FCGR3B FCN1 ZNF609 HMOX1 SPTBN1 ARRB1 SIRT1 CSF1R RPS17 RPS26 PYROXD1 HCK LYZ FOXP1 HLA-DRB5
HLA-DRB4 SRRM1 GATA3 FAM13A PLK3 SESN1 TYROBP
